Organism: Danio rerio
Source: FishEnrichr library Phenotype GeneRIF
Set type: genes linked to the term through PubMed papers that mention both

Genes (13):
- and1 (actinodin1)
- bhlha9 (basic helix-loop-helix family, member a9)
- fgf20a (fibroblast growth factor 20a)
- fgf24 (fibroblast growth factor 24)
- fgfr1a (fibroblast growth factor receptor 1a)
- flcn (folliculin)
- gli2a (GLI family zinc finger 2a)
- lbx2 (ladybird homeobox 2)
- pax1b (paired box 1b)
- pax9 (paired box 9)
- pthlha (parathyroid hormone-like hormone a)
- rnf2 (ring finger protein 2)
- tbx5a (T-box transcription factor 5a)

Gene set: fin bud
